interleukin-12 signaling pathway
Rattus norvegicus, Rat Genome Database Pathway Ontology annotations

Interleukin-12 signaling activates the Jak-Stat intracellular cascade and promotes the differentiation and proliferation of Th1 cells and the production of interferon-gamma.

Identifier: PW:0000914
Parent terms: is a interleukin-12 family mediated signaling pathway
Evidence codes: ISO sequence orthology

Genes annotated directly: ISO from PID (63):
Gzmb, Rela, Il18rap, Il18, Cd3e, Gzma, Stat5a, Sphk2, Cd247, Relb, Hlx, Lck, Cd3g, Cd8b, Ccl4, Il12b, Eomes, B2m, Il12rb1, Ifng, Il2, RT1-CE16, Map2k6, Cd3d, Ppp3ca,
Rab7a, Gadd45g, Ppp3cb, RT1-Da, RT1-Db1, Tyk2, Ccr5, Cd8a, Stat4, Atf2, Socs1, Il18r1, Ppp3r1, Stat6, Tbx21, Fos, Il12a, Il2ra, Il1r1, Ccl3, Il4, Nos2, Il12rb2, Cd4, Nfkb2,
Il2rb, Ripk2, Map2k3, Stat3, Il1b, Il2rg, Nfkb1, Mapk14, Faslg, Gadd45b, Stat1, Mtor, Jak2
